Organism: Mus musculus
Source: Enrichr library TRANSFAC and JASPAR PWMs
Set type: genes with a predicted binding motif of a transcription factor near the promoter
Resource: http://jaspar.genereg.net/html/DOWNLOAD/

Genes (10):
- 4930526I15Rik (RIKEN cDNA 4930526I15 gene)
- Atp6v0a2 (ATPase, H+ transporting, lysosomal V0 subunit A2)
- Ccl28 (C-C motif chemokine ligand 28)
- Prss35 (serine protease 35)
- Rn4.5s (4.5S RNA)
- Snord116 (small nucleolar RNA, C/D box 116 cluster)
- Snord116l1 (small nucleolar RNA, C/D box 116-like 1)
- Snord116l2 (small nucleolar RNA, C/D box 116-like 2)
- Mucl2 (mucin-like 2)
- Vamp7 (vesicle-associated membrane protein 7)

Gene set: Pax5 (mouse)
